# developmental and epileptic encephalopathy 63

Organism: Homo sapiens
Source: Alliance of Genome Resources disease annotations
Evidence codes: IAGP association of genotype and phenotype

A developmental and epileptic encephalopathy characterized by onset in the first months to years of life of refractory infantile spasms and myoclonic seizures and evere to profound developmental delay that has material basis in homozygous or compound heterozygous mutation in the CPLX1 gene on chromosome 4p16.

Associated genes (1):
- CPLX1 (complexin 1): implicated, IAGP

Identifier: DOID:0080426
Synonyms: CPLX1-RELATED CONDITION; DEE63; early infantile epileptic encephalopathy 63; EIEE63
Parent terms: is a early infantile epileptic encephalopathy; is a autosomal recessive disease; is a developmental and epileptic encephalopathy
